Transcription factor: KDM2A (lysine demethylase 2A)
Species: Homo sapiens
Database: ChEA3 tissue library, endocrine glands
Content: genes co-expressed with the factor in samples of this tissue

Co-expressed genes (300):
ARHGEF17, ARHGAP27, NADSYN1, POGZ, PPP1R10, PUM2, TNRC6C, SEMA4A, FMNL3, FHIP1B, PIK3C2B, CPSF7, SIK3, DDX17, DCAF8, PPP4R3A, CYTH1, RABGAP1, KMT5B, VEZT, RBM33, SRRM2, HEG1, GPBP1L1, DIDO1,
GON4L, PCF11, FNBP4, HECTD4, NFRKB, GRK2, RBMS2, TBC1D10C, WDR48, PHYKPL, CRY2, ZNF532, PODXL, SFPQ, MNMIP1, ZNF740, NPHP4, SETD5, ZNF767P, CREBBP, SWAP70, BRD2, GBF1, AKAP17A, MTHFR,
CHKA, RAPGEF3, FCHO2, PLXNB1, GPCPD1, KMT2D, PAK1, SNX1, SRSF5, SEC31B, SCAF8, SFSWAP, KMT2A, WDR19, RECQL5, RP11-693N9.2, TMEM234, SON, SP3, SPRING1, ZNF436, DMTF1, DIPK2B, MSANTD2, RYK,
UBTF, BICRAL, FNBP1, CCDC187, KDM4C, MARF1, TARBP1, ZC3H7A, RBBP6, RNF40, ZNF783, SAMD9L, OGA, SF1, TRIB1, PKP4, KCTD10, ZSCAN18, KAT8, PTPRJ, EPC1, RARG, UBA7, MYO15B, PNISR,
MARK2, ITSN2, CICP14, NONOP2, RBM39, RP11-287D1.3, PARP14, PAN2, PLXNA2, PTPRM, RFTN1, REV1, EPAS1, SF3B1, IGF2R, OGT, YTHDC1, LENG8, CELSR2, PRDM2, ARAP1, ZNF592, SBF1, FBN3, TNKS2,
ZNF507, ZHX2, CTNND1, NLRP1, CTTN, LUC7L, PABPC1L, RELCH, RGL2, ATF7IP, TTC14, ZFYVE28, EPM2AIP1, ACIN1, BTG2, ALS2CL, MAN2C1, CTBP2, SULF1, NISCH, RP11-486B10.4, LIMK2, CLK1, TMEM243, ZNF827,
TRAF4, PLCG1, SKI, ABCA2, DOCK3, DNAH1, AHCYL2, SETDB1, NT5C2, TPCN1, DYRK1A, PKN2, CD34, JMJD7-PLA2G4B, PRDM11, RNF146, CHD2, RGL4, ZXDC, PRKCH, OLFML2A, FAM53A, ZMAT1, ITPR3, JADE1,
CUBN, PREPL, BRPF1, DOP1A, UBAP1L, ITGB7, LRIG3, TG, KLC1, NTRK2, PFKFB2, MAP3K1, KIAA1217, LUC7L2, TSC1, DOCK6, PER3, CAPN7, PRKD2, GPRASP1, CALCOCO1, RBPMS, TRA2B, CYTH2, BCLAF1,
SORL1, WDR41, RBM5, TTC7A, ZNF618, MBTD1, F11R, EZH1, GLCCI1, AFF1, DHX8, SEMA4D, ACVR1, VAMP1, APAF1, RALGAPA2, FBXL2, BMF, AP000347.2, WDR86, RBM26, PLPP3, TLE3, CRAMP1, STAT2,
ZHX1, ZNF84, FAM53B, FYN, TENT2, FAM229A, MARCHF7, DRC11, CTSK, FBXL3, FMR1, BGLAP, CREBZF, DDX42, RP11-536C10.3, NHLRC3, NOTCH1, MCL1, SAT1, GOLGA8B, GTF3C1, PPP6R3, EML3, RCBTB2, IER2,
CRTC1, GPATCH8, NKX2-1, DTX3, TNKS, CMAHP, ZNF638, SNX33, ZBTB46, SEC16A, SYNCRIP, DUOXA1, YY1AP1, MTMR3, RASEF, EGLN2, FNDC3A, COL4A3, CORO1B, KDM6A, DENND4B, C2CD5, ABI2, PCM1, WASH5P,
SLC20A2, SLC25A27, GPR107, ELF1, TDRP, MAML2, SPEN, TUT1, XAF1, KMT5A, TRANK1, PDE7A, TSC2, RGL3, MTERF4, PLEKHO2, POLDIP3, PHF8, PRDM16, GANAB, VEGFA, LTBP3, ASAP2, PHLDB1, CYB5D1
